PMC6292558 F2
Homo sapiens, Enrichr library PFOCR Pathways 2023

Study: PMC6292558
Set type: genes read from a pathway figure of a published paper
Resource: https://pfocr.wikipathways.org/

Genes (116):
- AKR1B10 (aldo-keto reductase family 1 member B10)
- AKR1B8
- ARRB2 (arrestin beta 2)
- BRAF (B-Raf proto-oncogene, serine/threonine kinase)
- CALCA (calcitonin related polypeptide alpha)
- CD36 (CD36 molecule (CD36 blood group))
- CHAD (chondroadherin)
- CHGA (chromogranin A)
- CISD2 (CDGSH iron sulfur domain 2)
- COL11A1 (collagen type XI alpha 1 chain)
- COL11A2 (collagen type XI alpha 2 chain)
- COL2A1 (collagen type II alpha 1 chain)
- COL3A1 (collagen type III alpha 1 chain)
- COL4A1 (collagen type IV alpha 1 chain)
- COL4A2 (collagen type IV alpha 2 chain)
- COL4A4 (collagen type IV alpha 4 chain)
- COMP (cartilage oligomeric matrix protein)
- CPE (carboxypeptidase E)
- CPLX2 (complexin 2)
- DCLK1 (doublecortin like kinase 1)
- EEF1A2 (eukaryotic translation elongation factor 1 alpha 2)
- EGFR (epidermal growth factor receptor)
- ENO2 (enolase 2)
- EZR (ezrin)
- FABP4 (fatty acid binding protein 4)
- FAP (fibroblast activation protein alpha)
- FN1 (fibronectin 1)
- GDAP1 (ganglioside induced differentiation associated protein 1)
- GFPT1 (glutamine--fructose-6-phosphate transaminase 1)
- GRP (gastrin releasing peptide)
- HSPB1 (heat shock protein family B (small) member 1)
- HSPB2 (heat shock protein family B (small) member 2)
- IGFBP7 (insulin like growth factor binding protein 7)
- IYD (iodotyrosine deiodinase)
- KRAS (KRas proto-oncogene, GTPase)
- KRT19 (keratin 19)
- LAMA1 (laminin subunit alpha 1)
- LAMA3 (laminin subunit alpha 3)
- LAMA4 (laminin subunit alpha 4)
- LAMB1 (laminin subunit beta 1)
- LAMB2 (laminin subunit beta 2)
- LAMB3 (laminin subunit beta 3)
- LAMC1 (laminin subunit gamma 1)
- LAMC2 (laminin subunit gamma 2)
- LAMC3 (laminin subunit gamma 3)
- LOXL2 (lysyl oxidase like 2)
- LPL (lipoprotein lipase)
- MAP2 (microtubule associated protein 2)
- MAPK1 (mitogen-activated protein kinase 1)
- MMP1 (matrix metallopeptidase 1)
- MMP10 (matrix metallopeptidase 10)
- MMP11 (matrix metallopeptidase 11)
- MMP12 (matrix metallopeptidase 12)
- MMP13 (matrix metallopeptidase 13)
- MMP14 (matrix metallopeptidase 14)
- MMP15 (matrix metallopeptidase 15)
- MMP16 (matrix metallopeptidase 16)
- MMP17 (matrix metallopeptidase 17)
- MMP1A
- MMP2 (matrix metallopeptidase 2)
- MMP20 (matrix metallopeptidase 20)
- MMP24 (matrix metallopeptidase 24)
- MMP25 (matrix metallopeptidase 25)
- MMP26 (matrix metallopeptidase 26)
- MMP3 (matrix metallopeptidase 3)
- MMP7 (matrix metallopeptidase 7)
- MMP8 (matrix metallopeptidase 8)
- MMP9 (matrix metallopeptidase 9)
- MOS (MOS proto-oncogene, serine/threonine kinase)
- MRAS (muscle RAS oncogene homolog)
- NAMPT (nicotinamide phosphoribosyltransferase)
- NRAS (NRAS proto-oncogene, GTPase)
- PCSK2 (proprotein convertase subtilisin/kexin type 2)
- PENK (proenkephalin)
- PLIN1 (perilipin 1)
- POSTN (periostin)
- POTEF (POTE ankyrin domain family member F)
- PPL (periplakin)
- PTPRN2 (protein tyrosine phosphatase receptor type N2)
- RAB27A (RAB27A, member RAS oncogene family)
- RAF1 (Raf-1 proto-oncogene, serine/threonine kinase)
- RAP1B (RAP1B, member of RAS oncogene family)
- RELN (reelin)
- RET (ret proto-oncogene)
- RIMS1 (regulating synaptic membrane exocytosis 1)
- SCG2 (secretogranin II)
- SCG5 (secretogranin V)
- SLC2A1 (solute carrier family 2 member 1)
- SNCA (synuclein alpha)
- SPARC (secreted protein acidic and cysteine rich)
- SPP1 (secreted phosphoprotein 1)
- STX3 (syntaxin 3)
- SYN1 (synapsin I)
- SYN2 (synapsin II)
- SYNM (synemin)
- TG (thyroglobulin)
- THBS1 (thrombospondin 1)
- THBS2 (thrombospondin 2)
- THBS3 (thrombospondin 3)
- THBS4 (thrombospondin 4)
- THY1 (Thy-1 cell surface antigen)
- TIMP1 (TIMP metallopeptidase inhibitor 1)
- TIMP2 (TIMP metallopeptidase inhibitor 2)
- TIMP3 (TIMP metallopeptidase inhibitor 3)
- TIMP4 (TIMP metallopeptidase inhibitor 4)
- TMSB4X (thymosin beta 4 X-linked)
- TNC (tenascin C)
- TNR (tenascin R)
- TNXB (tenascin XB)
- TSHR (thyroid stimulating hormone receptor)
- TUBB3 (tubulin beta 3 class III)
- UNC13A (unc-13 homolog A)
- VAMP2 (vesicle associated membrane protein 2)
- VCAN (versican)
- VTN (vitronectin)
- VWF (von Willebrand factor)
